Disease: Nasal Polyps
Species: Homo sapiens
Database: DisGeNET, all sources
UMLS: C0027430
Class: Disease or Syndrome

Score 0.3 or more (2):
ALOX15, KITLG

Score 0.1 to 0.3 (72):
- GATA3 (GATA binding protein 3)
- HLA-DQA1 (major histocompatibility complex, class II, DQ alpha 1)
- DNAH5 (dynein axonemal heavy chain 5)
- HLA-B (major histocompatibility complex, class I, B)
- PTGER2 (prostaglandin E receptor 2)
- STK11 (serine/threonine kinase 11)
- ZMYND10 (zinc finger MYND-type containing 10)
- RSPH9 (radial spoke head component 9)
- MYRF (myelin regulatory factor)
- TMEM258 (transmembrane protein 258)
- ECM1 (extracellular matrix protein 1)
- DRC4 (dynein regulatory complex subunit 4)
- GPX4 (glutathione peroxidase 4)
- IL4 (interleukin 4)
- IL5 (interleukin 5)
- IL13 (interleukin 13)
- IL17A (interleukin 17A)
- MUC5AC (mucin 5AC, oligomeric mucus/gel-forming)
- RPGR (retinitis pigmentosa GTPase regulator)
- SLC22A4 (solute carrier family 22 member 4)
- SPAG1 (sperm associated antigen 1)
- TAP1 (transporter 1, ATP binding cassette subfamily B member)
- TAP2 (transporter 2, ATP binding cassette subfamily B member)
- TAPBP (TAP binding protein)
- TGFB1 (transforming growth factor beta 1)
- TNF (tumor necrosis factor)
- TWIST1 (twist family bHLH transcription factor 1)
- VEGFA (vascular endothelial growth factor A)
- OFD1 (OFD1 centriole and centriolar satellite protein)
- DNAH11 (dynein axonemal heavy chain 11)
- IL18R1 (interleukin 18 receptor 1)
- IL33R (interleukin 33 receptor)
- CCNO (cyclin O)
- POSTN (periostin)
- DNAAF11 (dynein axonemal assembly factor 11)
- DNAH1 (dynein axonemal heavy chain 1)
- DNAI1 (dynein axonemal intermediate chain 1)
- FOXP1 (forkhead box P1)
- STK36 (serine/threonine kinase 36)
- CYP2S1 (cytochrome P450 family 2 subfamily S member 1)
- TBX21 (T-box transcription factor 21)
- NME8 (NME/NM23 family member 8)
- HYDIN (HYDIN axonemal central pair apparatus protein)
- DNAAF5 (dynein axonemal assembly factor 5)
- CCDC40 (coiled-coil domain 40 molecular ruler complex subunit)
- ODAD2 (outer dynein arm docking complex subunit 2)
- DNAAF2 (dynein axonemal assembly factor 2)
- CFAP298 (cilia and flagella associated protein 298)
- BACH2 (BACH transcriptional regulator 2)
- DNAI2 (dynein axonemal intermediate chain 2)
- ODAD4 (outer dynein arm docking complex subunit 4)
- DNAL1 (dynein axonemal light chain 1)
- RSPH3 (radial spoke head 3)
- CFAP300 (cilia and flagella associated protein 300)
- DRC2 (dynein regulatory complex subunit 2)
- RSPH1 (radial spoke head component 1)
- IL33 (interleukin 33)
- DRC1 (dynein regulatory complex subunit 1)
- ODAD1 (outer dynein arm docking complex subunit 1)
- LRRC56 (leucine rich repeat containing 56)
- ODAD3 (outer dynein arm docking complex subunit 3)
- DNAAF1 (dynein axonemal assembly factor 1)
- DNAAF6 (dynein axonemal assembly factor 6)
- DNAAF4 (dynein axonemal assembly factor 4)
- GAS2L2 (growth arrest specific 2 like 2)
- CCDC39 (coiled-coil domain 39 molecular ruler complex subunit)
- MCIDAS (multiciliate differentiation and DNA synthesis associated cell cycle protein)
- RSPH4A (radial spoke head component 4A)
- DNAAF3 (dynein axonemal assembly factor 3)
- DNAJB13 (DnaJ heat shock protein family (Hsp40) member B13)
- DNAAF19 (dynein axonemal assembly factor 19)
- MIR3936HG (MIR3936 host gene)

Score below 0.1, mostly text-mined (410):
MMP9, MYDGF, IL25, CCL11, TSLP, CSF2, NR3C1, IL1B, PTGS2, CCL5, CFTR, IL6, CXCL8, SCGB1A1, FOXP3, IFNG, IL10, PTGS1, CYSLTR1, IL22, TLR9, CD68, EGFR, ICAM1, MMP2,
MT-CO2, MUC4, RNASE3, CCL2, CCL17, CCL24, TLR4, TNFSF4, IL21, MUC8, MTCO2P12, CASP8, F3, FGF2, HIF1A, LGALS1, MMP1, MT-CO1, ABCB1, S100A8, SDC1, SPP1, TIMP1, TP53, SOCS3,
TNFSF13B, HPGDS, BPIFA1, CRLF2, MUC5B, ADAM10, AGER, AHR, ANXA1, ARG2, BCL2, CAV1, CD1A, CD19, CD40, CD69, CHI3L1, CCR3, CRK, MAPK14, DEFB4A, EGF, FN1, FOS, CXCL1,
GSTM1, GSTT1, HLA-A, HMGB1, HSD11B1, IFNA1, IFNA13, IFNB1, IL1A, IL9, IDO1, ITGAX, JUN, SMAD2, MPO, NOS2, OSM, SLC26A4, PLA2G1B, MAPK1, PTGDS, RELA, RPE65, CCL18, STAT3,
SYT1, TFF1, TGFB2, TLR2, TP73, UVRAG, VCAM1, VDR, YWHAZ, AIMP2, TP63, CD163, GRAP2, CCL26, AHSA1, CKAP4, SPINK5, PTGDR2, SIRT1, RNF19A, POLDIP2, NOX4, IL17RB, CYSLTR2, IL22RA1,
GORASP1, WNK1, ARHGAP24, PLB1, DEFB4B, A2M, SERPINA3, ACTG1, ACTG2, ADRB2, AP2A1, ALOX5, AMT, ANG, ANGPT1, ANGPT2, BIRC5, AREG, ARSA, BAX, BGN, CXCR5, BRAF, BSG, C6,
VPS51, CASP3, CAT, SERPINH1, CD1C, CD14, TNFRSF8, TNFSF8, CD40LG, CHIT1, LYST, CLC, CLCA1, CLCN2, CLCN3, CCR1, CCR4, LTB4R, COX8A, CPA3, CPB2, CLDN4, CLDN7, CPOX, CST1,
CTNNB1, DCN, DECR1, DMBT1, EIF4EBP1, ELANE, EMP1, CTTN, EPAS1, ERBB4, ERCC2, EREG, ERCC3, F2RL1, FABP1, FANCC, FGF1, FGF7, FOXJ1, FOSB, MTOR, CBLIF, GLRX, GPR17, GSK3B,
GSTP1, GUCA2A, GUCA2B, GZMB, HAS2, HAS3, HGF, HLA-DQA2, HLA-DRA, HLA-DRB1, HLA-G, FOXA2, HOXD13, TNC, HYAL1, IFRD1, IGF1, CCN1, IL2, IL4R, IL9R, IL13RA2, TNFRSF9, JUNB, JUND,
KIT, LCN2, LEP, LEPR, LGALS9, LTC4S, LUM, CD180, SMAD3, MBL2, SCGB2A1, SCGB2A2, CIITA, MIF, MNT, MRC1, MSX2, MUC2, MUC6, MYD88, NGF, NOTCH1, NTF3, P2RY2, PEBP1,
SERPINE1, PCNA, PDE4D, PDGFB, PGA5, PIK3CD, PLA2G2A, PLAT, PLAU, PLG, MAPK8, PTGDR, PTPRC, MOK, RAG1, REG1A, RNASE2, RNPEP, S100A7, S100A9, CCL3, CCL4, CCL7, CCL13, CCL20,
CCL21, CCL22, CCL25, CXCL12, SELE, SELP, SFTPB, SIPA1, SLC9A1, SLC9A2, SLC9A3, SLC12A4, SMARCA4, SMN1, SMN2, SOD3, SPAM1, STAT1, STAT2, STAT5A, STAT5B, STATH, ADAM17, TEAD1, TERT,
TFAP2A, TFF3, TFPI, TGFB3, TGM2, THBD, NKX2-1, TLR1, TLR3, TM7SF2, TNFRSF1A, TNFRSF1B, TNNC1, TRAF6, TXN, VIM, TRPV1, WNT5A, XRCC1, IL1R2, PLA2G10, TNFSF11, SOCS1, SLC4A4, TNFRSF25,
TNFSF13, IL36R, NR1I2, TRPA1, CLDN1, EBAG9, CD83, COX5A, FHL5, SLC4A8, UBE3C, SPAG11B, TRAF3IP2, NES, CCL27, HPSE, KIF3A, ACOT7, IL17RA, SPDEF, PRDX5, PLA2G2D, NOX1, CHIA, AGO2,
IL37, IL17B, ADAMDEC1, CD274, IL19, PLA2G2E, CD207, CPA4, SIRT6, IL23A, TREM1, SLC52A1, ITLN1, LTB4R2, ACKR3, AICDA, TRPV4, ADAM33, BPIFB2, COL18A1, SYVN1, KDM2B, HAVCR2, ORAI1, SCGB3A1,
IL17F, NOSTRIN, SCGB3A2, LRRK2, RBM45, DCBLD2, SLCO6A1, COL26A1, SCGB1C1, MARVELD2, SLC5A8, TRPV3, CLEC4C, TAC4, IFNL2, IFNL1, ACTBL2, GSTK1, IL31, MIR19A, MIR21, MIR26B, POTEKP, NRON, POTEM,
PGA3, PGA4, SPAG11A, SCGB1C2, SFTPA1, MIR663A, SFTPA2, C20orf181, OCLN, MIR4492
